CUGGCAU
Homo sapiens, miEAA, miRBase Seed family mature

microRNAs (3):
- hsa-miR-4720-5p
- hsa-miR-4799-3p
- hsa-miR-5588-5p
